Gene list: Chronic polyradiculoneuritis
Species: Homo sapiens
Database: Enrichr library Rare Diseases GeneRIF ARCHS4 Predictions
Set type: genes associated with a disease
Resource: https://www.ncbi.nlm.nih.gov/gene/about-generif

Genes (200):
PTPRE, PPM1M, NCF1, IRF1, EHBP1L1, TSC22D4, TOM1, USF2, ABTB1, NUCB1, TEP1, PLEKHO2, RASSF4, TMEM127, FURIN, RPS6KA1, RUFY4, OGFRL1, FCER1G, LCP2, IGSF6, OGFR, VASP, FGD2, TLR4,
TNIP1, WAS, C5AR1, SELPLG, CD14, TYMP, ELF4, HCK, CYBA, PTAFR, ADAM8, ARAP1, MPEG1, RASSF5, RHOG, GNAI2, GAS7, PLEKHO1, CTSZ, PILRA, TMBIM1, ITM2B, SQOR, BCL6, KLF13,
CAMTA2, RIN3, CORO1A, SECTM1, NCF2, KCNQ1, VSIR, LYN, PRKCD, PIK3R5, ARHGAP31, GRN, MYO9B, FCGR3A, TYROBP, ATP6V1B2, FGL2, RAPGEF1, MINK1, SIPA1, SLC15A3, ARRB2, GRK2, C3AR1, LAPTM5,
TFEB, WBP2, CCR1, GBP2, TLR8, HLA-A, CCR5, TGOLN2, ARHGAP30, CDC42SE1, FMNL1, SIRPA, LILRB3, LITAF, HLA-B, CAPZB, ARSA, ARHGAP45, NOD2, ARHGAP27, GPSM3, NCKAP1L, ADCY7, LRP10, THEMIS2,
EFHD2, APBB1IP, TPP1, C1QC, MVP, NLRC5, ABR, DOCK10, HK3, ITGAM, RASSF2, TBC1D2B, SIGLEC9, SAMHD1, ADGRE5, LSP1, CSK, CD53, FCGR2C, EVI2A, ARL8A, TCIRG1, DOCK2, IL17RA, CD68,
PPP1R18, NPL, PTK2B, FGR, HLA-C, AOAH, LRRC25, OSCAR, SMAP2, IFNGR2, TNFRSF1B, ALOX5, NCF1B, CTSS, NFAM1, CD4, WIPF1, CYTH4, TLN1, MGAT1, KCNAB2, TNFRSF14, SLC43A2, ANXA11, PLEKHM2,
MAN2B1, CTDSP1, EMILIN2, APOBR, CD86, SH3BP1, PPP1R9B, PTPN6, COTL1, ZYX, ITGAX, PTPRJ, PNPLA6, LILRB2, IFI30, CYTH1, TLR2, LAMP1, SUN2, PSAP, PLCB2, IL10RA, IQSEC1, GMIP, SBNO2,
IRF9, TYK2, BCL3, DOK2, NAGK, NADK, TAP1, SUSD6, HCLS1, TNFSF12, IL13RA1, CSF2RB, VAV1, LCP1, MYO1F, IL6R, ADA2, SPI1, HLA-E, FCGRT, UNC93B1, KIAA0930, CSF1R, STAT6, LGALS9
